Organism: Homo sapiens
Source: ChEA3 tissue library, lung
Content: genes co-expressed with the factor in samples of this tissue

Co-expressed genes (300):
DRD5P2, SPATA31C2, SPATA31D5P, PRLHR, USP17L7, AHDC1, SEPTIN14, CENPIP1, GABRR3, RNASE10, CACNA1S, USP49, CHST5, CICP11, AC079355.1, RP11-321E2.2, OR5H1, PDYN, RNASEH2B, RP11-629F19.1, TRPM4, PSG7, GALNTL6, RP11-54P19.1, RPGRIP1,
TBC1D3B, TPTE, ITIH6, WNT3, MTHFD2P6, SLC6A5, FP325317.1, NLGN3, SYT14, CCNYL2, DSPP, GOLGA8CP, ADGRA1, OR4E1, TMCO5A, PAX5, COL19A1, CNGB3, ERCC4, AC073072.6, CICP20, PSG3, AC073055.2, ASNSP3, OR4A4P,
ZNF100, OR10J5, PAK3, RP11-81M19.1, ANKRD20A19P, CT47A12, GABRG1, TRPC7, CACNG2, RESP18, AL513523.1, AL513523.2, FAM90A2P, CSMD1, ICE2P2, LRTM3, C1DP3, FAM47C, DUX4L26, TCP10L3, ZAN, TOPAZ1, PDGFA, RALYL, MARVELD2,
OTOG, LRIT1, TGM7, RP11-59E19.3, OR1G1, ASAP1, AGGF1P7, ZNF299P, CCDC144NL, SCN4A, SBF1P1, PABPC1P8, ZNF648, DCLK3, RBMXL3, GPR85, CDH8, MTND1P5, SPATA31E2P, MPPED2, RPL3L, KRTAP6-3, DCHS2, OSBPL6, HSPD1P3,
OR10D3, KIAA1210, TTC7B, RP11-613E4.5, CNTN2, FGF8, AQP12B, ABC9-43961700F1.1, CROCCP1, RP11-101E19.8, IGHV3-57, RP11-93O17.2, RP11-113I24.1, MYOG, BAGE2, CTC-344H19.6, FNDC7, DEFB132, SLC9B1P2, VN1R96P, AP000641.1, TRIM41, CPN2, RP11-43P5.1, RGSL1,
GRIN2B, OR5B19P, DNAH8, GOLGA8J, SPATA31D2P, RP11-314A15.3, ABCD1P5, FAM194C, TNFRSF13C, GRIN2A, CLDN17, OSBPL9P4, OR51B2, DUX4L34, DSCR4, TRIM43CP, REXO1L5P, FADS3, FAM47B, C11orf87, SPTA1, TRIM53BP, RAD54L2, FOXD4L5, TIAL1,
RP11-554D14.1, ACVR2B, RP11-382F24.1, FAR2P1, TBC1D29P, MAPKAPK5P1, RP11-614F17.1, FOLH1B, RP11-407P18.1, PPP1R26P4, ZDHHC20P4, MAPK6P4, MTCO1P1, SLITRK5, AMMECR1, PKDREJ, TECTA, REDIC1, ATP1B2, PTCD2P2, ZDHHC15, RAB6C-AS1, ERICH6B, RP11-574M7.1, RP11-60C6.3,
MYH8, CTAGE14P, RP11-321E2.8, MRGPRX4, ZNF804B, RP1-272E8.2, MS4A4E, RP11-526A4.1, TBC1D3P5, DUX4L33, PABPC1P7, SCRN3, RP11-17M15.2, DNAJB8, GPR63, NMD3, CICP13, RP3-347M6.2, RP11-545A16.3, RP11-332L8.1, OR11H6, RP1-274L7.4, SLCO1A2, ASNSP6, GRAMD4P7,
DUX4L16, CT476828.21, CT476828.5, OR51S1, SCGB1D1, GLRA2, SPPL2C, ZNF541, ZNF479, ADH6, NAPG, ZNF285CP, AP001425.14, PSG11, UGT8, CYP2E1, RP13-977E11.1, HM190170.1, SLC5A12, LETM1P2, PGBD4, OR2Y1, ZNF971P, PRORY, TRIM64B,
ATP7A, MYO18B, PTGIR, NTNG1, ABCC12, ZIC4, SENP2, SPATA31F2P, RP11-755J8.1, CHP2, KLF2P4, EPB42, FAM234B, OR5BR1P, KLK4, CICP18, UQCRC2P1, RP11-526D8.7, POTEI, SPMIP7, DCUN1D3, RAC1P8, KRT125P, CYP4F30P, OR6B2,
TECRL, CFAP20DC, THRB, OR7E94P, ANKRD26P2, FAF2P1, CTNNA3, EPS15P1, POU6F2, RP11-61D1.3, RP11-535N6.2, SCN10A, PATE4, CTSLP2, GOLGA2P11, ACTL9, TRIM45, ASTN1, UGT2B25P, BCDIN3D, HERC2P4, DNM1P46, CT476828.20, GRM3, OR4A14P,
PDZD9, PATE1, NEUROD1, KLK15, RP11-500M10.1, ERC2, CADM2, CCDC148, CPNE6, OR6C3, PDE4DIPP1, RP11-566K19.8, ZNF570, RP11-74M13.4, LRRC37A, AC073333.1, CCDC166, USH2A, RP11-659P15.2, CES3, ZNF546, RP11-59D5__B.3, MYH4, NWD2, AGGF1P4

Transcription factor: RAG1 (recombination activating 1)
